# Smad4

Organism: Rattus norvegicus
Source: miEAA, miRTarBase mature

microRNAs (2):
- rno-miR-146a-5p
- rno-miR-29a-3p
